Organism: Homo sapiens
Source: Harmonizome dataset GeneRIF Biological Term Annotations
Set type: biological term
Association: gene-biological term associations from literature-supported statements describing functions of genes
Measurement: association by literature curation

Genes (36):
ADA, APOB, BNIP3, BRAF, BRCA1, BRCA2, CCNB1, CCNL1, CDH1, CDX2, CEACAM5, CFH, CHFR, CTNNBIP1, CXCL8, CYP17A1, DPYSL5, FOXO3, GUCY2C, HTRA1, IL10, KRAS, MIR106A, NKX3-1, POMC,
PRKCI, REXO1L1P, RP1L1, SCGB2A2, SDHD, SERPINB3, SPARC, TG, TINF2, VDR, VEGFC

Gene list: occult
